Compound: SU6656
Species: Homo sapiens
Database: DSigDB
Evidence: kinase inhibitor profiling, RBC panel

Targets (15):
- TYK2 (tyrosine kinase 2): 11.35% of control activity at 0.5uM
- MAP4K5 (mitogen-activated protein kinase kinase kinase kinase 5): 3.08% of control activity at 0.5uM
- BLK (BLK proto-oncogene, Src family tyrosine kinase): 13.88% of control activity at 0.5uM
- NTRK3 (neurotrophic receptor tyrosine kinase 3): 2.88% of control activity at 0.5uM
- YES1 (YES proto-oncogene 1, Src family tyrosine kinase): 13.49% of control activity at 0.5uM
- ULK1 (unc-51 like autophagy activating kinase 1): 6.13% of control activity at 0.5uM
- STK4 (serine/threonine kinase 4): 13.09% of control activity at 0.5uM
- LRRK2 (leucine rich repeat kinase 2): 1.78% of control activity at 0.5uM
- RET (ret proto-oncogene): 6.29% of control activity at 0.5uM
- FLT3 (fms related receptor tyrosine kinase 3): 10.24% of control activity at 0.5uM
- TNK2 (tyrosine kinase non receptor 2): 12.62% of control activity at 0.5uM
- AURKB (aurora kinase B): 11.03% of control activity at 0.5uM
- IRAK1 (interleukin 1 receptor associated kinase 1): 5.59% of control activity at 0.5uM
- STK10 (serine/threonine kinase 10): 9.53% of control activity at 0.5uM
- NUAK1 (NUAK family kinase 1): 10.9% of control activity at 0.5uM
